Set: BHLHE23
Species: Homo sapiens
Database: Harmonizome dataset JASPAR Predicted Human Transcription Factor Targets 2025
Link: https://ncbi.nlm.nih.gov/gene/128408
Set type: transcription factor
Association: target gene-transcription factor associations predicted using known transcription factor binding site motifs
Measurement: association by computational motif search

Genes (1432):
H4C15 OR4F17 H3C7 AKR1C1 SLCO1B1 F13B C1QTNF7 AMTN MAGEB18 OR4M2B PYDC5 UGT2B15 PRKG2 ADAMDEC1 PRPS1L1 CEP97 PNKD KRTAP19-3 COBLL1 STATH SPEF1 FBN2 ADH7 RTL3 ISG20
EFCAB13 NT5C1B-RDH14 MRAS HTN1 FABP4 LRRC19 TRIM40 LUM UBAP1L ARID1B ABCD2 KRCC1 IFNA8 CYP2C9 LRRC17 ISY1-RAB43 OR4D1 SLC35A1 ZNF614 PWWP3B CT45A8 CXCL10 OPN1MW3 PTP4A1 FAM216B
TOX4 LYPLAL1 UBN2 TRMU PCDHGB2 VTA1 RPL10L KCNMB3 HYAL4 TAFA2 DLC1 MUC19 TVP23C-CDRT4 CPE FGFRL1 MSR1 OR5M1 TTR SLC39A13-AS1 OR8G3 OR5F1 OR8H1 NLRP12 HTN3 RGS21
RGS18 SMIM20 MEP1A POU1F1 GTF2H2C LRRC8D LRRN3 VCX IDH1 PRKG1 TMPRSS11F OR56B2 CLEC1B FAM229B P2RY14 SLITRK5 REP15 OR2F1 ADGRE2 FSHB TRPM1 PITRM1 VRK2 VIT MMRN1
LMO7 CLDN18 TAX1BP1 KRTAP3-2 TMEM236 DEFB107A TRO FAR1 LRRTM2 RNASE3 MTMR1 UBE2NL RAB14 EIF2S3B TARP B4GALT3 OR2L2 STX19 CDKN1B HMGB4 OR8J3 ASB17 AREG TMED10 EXOSC8
P2RY13 CSTA PDHX PCDHGB7 OR5H1 CYTIP HHLA1 PCDHGA5 TRIQK OR1B1 OR11H4 UGT1A4 THSD1 BPY2C DAZL TSHB MACIR ENPP6 ASIC5 GALNT5 DEFB110 CAVIN4 OR5D13 OR6C4 FATE1
FGF12 SERPINB11 ZBTB10 DNAJC12 NMBR SAP30 MAGEC3 OR1L6 GNE SLC26A3 NME9 ZNF286A OR3A3 OR5K3 GYPE SCHIP1 PLGLB2 SPIC NHLH2 OMG ASB14 OR10Z1 MICAL1 BASP1 SPRR2E
SH3BGRL HMGN5 OR13C8 TAS2R39 UBTFL1 OR6Y1 LCE2B PDE8B ZNF681 SMR3A TMPRSS4 OR2AK2 CYLC1 OR5AC2 CDYL OR2T12 TLR6 ZNF778 TRIM64 LRRC70 IFITM1 SPINK1 KRT24 UBR2 WDR41
SCAPER IAPP KDM3A SYT4 DEFB107B PLS1 UGT2A2 OR8S1 AKR1C3 FGL2 SLC25A46 ZNF547 ADGRG4 MRPL50 VXN DEFB104A SPATS2 IFNA16 HBS1L SIDT1 SPINK14 PACRG DDI2 ZSCAN16 BNIP3L
GEN1 ARF6 BTNL8 OR51A2 SLC30A10 TLR7 DEFB134 SLC2A11 CFAP299 RGS20 OR11H1 OR11H12 CD163L1 NPRL2 ATAD2 NTAQ1 HSD3B2 OR9H1 OR52L1 CNGB3 LIPF RNASE1 HSFX3 OR9I1 PMEL
NOMO3 NOMO1 GKAP1 LRRC74A ANGEL1 OR10D3 UGT2B10 SLC17A1 RGS14 SLC17A4 KCNS3 HIVEP2 KRT34 OR5AK2 HTATIP2 OTOL1 OR4F15 MAPK7 FCF1 AREL1 GALNT8 CNGA2 OR52B2 ASDURF OR2T5
A4GNT HSF2 BEST1 ZFP2 OR5J2 S1PR1 PIKFYVE CMTR1 SLC15A5 OR52B4 CDH19 KRTAP22-2 ZKSCAN8 ANKFN1 KIAA0408 CD3E APELA LYG2 KRTAP19-6 CFTR OLFML3 OR4B1 NAT8 MUCL1 DYRK3
ASB15 OR5AS1 CNTNAP2 PDE6G UTP6 PCDHA6 GLRA2 BUB1B-PAK6 TAAR1 OSGIN2 G6PC2 PLCB1 OR51L1 DYNAP PCDHA2 GRID2 NUDT13 TSPAN19 LRRIQ1 TRMT10C SPANXA2 ATP6V1G3 IFNA21 TTC8 OR52A5
SLC16A9 OLR1 SETD4 OR8K1 DNAJB7 ZNF317 ZNF431 PMPCB CLRN3 OR4E1 NFIB TNFAIP6 OR2T33 OR6C3 ANGPTL3 XCR1 JCHAIN HMGCR BDH1 PCDHGA10 MRPL40 IFNA4 IFNA17 NRSN1 AKAP17A
B9D1 OR51F1 RNF133 TRIM23 BNIP1 CCDC91 DSG4 NR5A2 PRR23D2 DDI1 TCEAL6 CD2 LILRB1 IFNA7 TMEM139 CROCC SERTM2 OR5AP2 CKMT1A CKMT1B SCN10A OR13C4 GPR34 OR6C68 KRTAP9-1
OR6K2 MAGOHB LYZL1 SUPT20HL1 SLC13A1 XKR3 SPON1 KCTD18 EIF3F PDXP SLC6A2 SH3BP5 MLLT10 LGSN RAB33B IFT43 MCM10 BFSP2 PLEKHH1 CPA4 C1QTNF9B RGPD5 TRPC6 ZNF514 ZNF2
PRL LINC02268 HS3ST3B1 MOB4 NCKAP1L MAGEB10 OR4C3 SULT1C3 CYP2C19 ST6GALNAC5 CRISP1 SCN3A OR2M5 VGLL1 FCRL5 MIURF HVCN1 PPARGC1A GSTCD CDC73 TRIM26 PDPK1 WNT16 RXFP2 ZNF708
OR4C13 OR5K2 TCAIM ANK2 ETV3L TRIM43 RGS4 KRTAP20-2 OR1J1 GUCA1ANB-GUCA1A BET1 IGBP1 BMX NELL2 CFAP206 OAS1 NKTR BMP10 ZNF134 LRTM3 OR6C70 INSL5 IMPG1 COQ7 STRIT1
GPR42 SLCO2B1 TMEM52B UBE2C TLR1 IFNE RNF128 NSRP1 AFM FRMD7 INPP1 EFCAB8 KCNJ2 SLC51A ZDHHC19 PLXNA4 SACK1A MS4A15 SFTPA2 MRGPRE MMP12 EYA2 IGFN1 CDC37L1 DGKB
ADAT2 SLC40A1 CRYGS NSMCE1 PBOV1 ANGPT1 RTP2 ARHGEF6 FMC1-LUC7L2 PLPPR2 PPIG OR6C2 OR13C5 COPS4 H2AC11 MYOCOS SPRR5 TRAT1 EPC2 GPR22 GLYATL3 RAD52 ERC1 OR52E1 KCTD3
FAM153A ADGRE5 SLU7 PTTG1 GMNC OR8D4 MCMDC2 STK31 IL17F CYP4X1 EPHX4 MYH15 PDCL2 ASCL4 SUN3 PI15 KCNJ15 ZCCHC13 DMD SPATA9 FAM13B SUMF2 OR4D6 R3HCC1 TRHDE
GZMK NGLY1 TAS2R19 CBR3 UBA5 PRAMEF19 SPRY3 CLCA4 PLA2G5 CDH26 FAM217A TLR3 LCE7A WFDC9 CRB1 TMEM51 KRTAP4-4 PODXL2 FRMPD4 RABGGTB PDE1A SPTLC3 ASAH2 PSD4 CDH18
PCDHB10 CHRNA6 TAS2R60 PSMG4 AKAP12 IFNW1 TUT1 KRTAP23-1 NYAP2 SEC16B OR56B1 MRLN WDR36 OR2L5 IFNA5 TLR10 IL22RA2 GPR52 HIF1AN ZNF678 MKRN2OS FBXW10B KLHL28 NLRP8 TRIM51
OR6M1 RAD51D FNDC8 OR6C76 FBF1 PALMD DDC SPINT4 ANKDD1B OR5P3 OR51B2 PRDX5 OR2A2 TMEM144 HSPA2 KRTAP19-2 ZSCAN4 RNASE2 BCL2L15 KRTAP21-1 IL20 CEP15 OR2L3 FOXR2 ZNF658
AGAP4 CEP135 ABHD2 HESX1 APPL1 KCNJ16 NXPE2 ZNF30 ABCB4 OR51A4 GSTA4 MELK PPL ICE1 MS4A12 ANKH PECAM1 BFAR PARN RPL4 RIOX2 VWA5B1 UGT2B28 NME7 CFI
MSRA CYB561D2 E2F6 TAS2R50 APOL5 HIF1A RAB2B AGL IL12RB2 VPS13D HSD17B13 TMEM202 KERA LTB4R2 AGR2 LCE2C GPD2 WFDC10B LIPH SNX31 PTPRC OR4N4 PCDHA10 ATP2C1 ADGRG7
ABCG1 AOC1 CYB5R5 NPIPB13 CC2D2A AKR1C2 CYB5R2 MCF2 TRIM59 SLC7A13 ZNG1B ARMCX3 NAXE RAPGEFL1 UBN1 CABP7 WFDC3 DNTTIP1 PCDHGB6 TRIM39-RPP21 HSFY1 ZNF479 KLHL31 SMARCA2 GIMAP5
HAO1 ZNF268 NT5E ELMOD3 RETSAT C2CD2L OR5AL1 TAC4 POU2F3 CCDC196 PDE4DIP SYT9 GPX6 OR5L2 DRAM1 OR2T8 HINFP DDX1 IDS PGAP1 GAP43 GMNN DPEP1 EIF5B SDAD1
OPRM1 SPATA31G1 CBLN2 GPNMB ST8SIA1 XRCC4 RHOF DCN MAPK8 MLPH TNFSF13B ARHGAP18 SLC9C2 SRY KLK1 SETD7 GET1 OR2B3 OR5H2 CEMIP2 H2BC4 DLAT POTEA FMO4 SP140
ZP2 FYB1 RINL OR5T3 TMOD1 NACA FGFBP2 SOCS4 OR7A17 LILRA1 OR56B4 NCS1 SNRPN RRAGB ZNF331 ANKRD31 PGC OR4E2 PTTG2 H2AP ZNF654 ANKRD42-DT CLCA1 SPDL1 ACOX2
FPGT-TNNI3K ITM2C CTAGE8 HNF1A VDAC3 SAP18 OR2V2 GABRR3 ANKS4B PP2D1 HEMGN GNRH2 SMCO1 SETSIP GUCY1B1 PLRG1 OR13A1 ICOS OR4D10 UFL1 OR7A10 PCDHA11 PIMREG NANOS1 VWA5A
SYNPO ARSH IFNA10 ADGRB2 SLX4IP PCDHA9 TMED7 MYL1 CTSK GDA OR10A7 MRPL13 RIOK1 FIGN ZNF526 SLC43A3 PROX1 ADAM28 KRTAP9-3 TATDN1 SLC38A9 FGB RHAG MRPS30 MAP7D3
RASSF4 BLMH TCEAL2 RBM33-DT PNLIPRP3 DHRS7 ADGRL4 BRMS1L DYNC2H1 ABI3BP CCDC179 LECT2 SSBP1 NAA35 AKNA MGAT4C MARCHF7 OR2B8 WFDC11 LRRC53 CXXC1 GLRB INPP5D OR2M3 CSF2RB
MRPS17 CCL8 BOLA2B VIPR1 MS4A2 PPP4R3B TMEM209 OR4N4C PPRC1 PHLDB2 MRAP2 PRCC ANTXR2 AKAP9 UMPS ASB13 IFIT1B SPMIP5 DEFB105A AXDND1 CSNK2A2IP TCF7L2 GBE1 LHX8 PCDHGA1
PCDHGA6 PATE3 FUNDC2 ZFHX3 MEI4 PRPSAP2 MYO18B XYLT2 YKT6 CTNNA2 FCRLB PARP9 CRNKL1 EMCN SPATA31E1 LRRC2 OR4N2 POP5 P2RY10 LAMB4 TUBD1 SPRY1 PLA2G4A ERVK3-1 FOXB1
DEFB118 FAM170B POTEJ SLC38A1 LCE2D OR10P1 GCNT7 FEM1B GM2A RHOH TNFRSF17 TSHZ1 IL7R ARL8B MTF2 FOXP3 BPY2B BPY2 TGIF1 CKAP4 HLA-DQB2 TGM3 HLA-DRA ROCK2 RIPK2
DUSP28 TTC14 SLC31A2 UGT8 XIRP2 SLC17A6 TYRO3 CCL7 FMNL2 MIPEP MAP2K4 IFI44 AP1AR SLC22A1 IPO11 DEFB105B BAAT TAS2R20 CD163 OR1Q1 TMEM117 GSG1 NFATC4 SERF1A SERF1B
ZNF548 PYDC2 TACR1 HHLA2 KCNA2 ZNF217 CHRM5 KRT10 ST7L CNBD1 OR13C3 ATG13 STAMBPL1 CCDC54 TNFRSF19 TNIP3 ERMN TXNDC2 NPIPB8 RBL1 CHORDC1 FOXO4 PDE6H UAP1 FCRL6
TFEC OR4K13 GAGE12B SLC14A2 SLC39A8 OR4K3 MYOM2 OR2M2 MGAT5 WFDC8 GRAMD2B GALNT18 KRTAP29-1 GPRC6A DDAH1 APOOL RIMBP2 POLI MACC1 SCG2 EPCIP WASH8P SORBS2 HDAC2 LMO3
PODXL ASIC4 CYP2A7 BCR LACC1 DHX36 SMAD1 ANKRD20A1 COPS3 ADIPOR2 OR6C6 RTL9 SMARCAD1 LIMD1 MAGEA8 KMO TFF1 OR2T34 TAAR9 RPL21 PAFAH1B3 BBS12 IARS2 GOLGA4 MMACHC
GOSR2 SMIM17 OR1J2 NME2 ASIC1 JPT1 DAG1 ZNRF1 WDHD1 CT45A7 ARHGAP11A MTX2 NFKBIL1 JAGN1 STEEP1 EIF2B5 ATG10 GULP1 RSRC1 PM20D1 CLDN25 ADAMTS6 TRIM6-TRIM34 TMEM232 FSD2
CRYGD OR12D1 OSTC EDA TMEM260 PHTF2 TUBA8 PCDHB5 EPHA3 CIBAR1 SPRR2B ATP23 HPGDS SHISA3 HTR1E AP4S1 CACNA1D DYNC1I2 FGF7 PARP8 GCNT3 CSAG2 TRIM49D2 FAM3C DKK2
ZFYVE19 RUNX1 PCDHGB5 BMP2 OR5K1 TNFSF8 LYPD8 CYP4B1 NGFR SASH1 PRODH2 NEO1 IZUMO1R OR5D16 TTK FAM240B SERPINI2 GPR15 FPR3 LRIT2 CFAP68 RGPD2 AIG1 COX7C COL4A6
MPG CLEC6A MUC7 SMTNL2 MAPK6 CA3 MBD3L5 SAMD7 PBX1 C4BPA DOK3 AOX1 FOLR2 DHRS9 PCDHA1 VEPH1 RGS1 OR5D18 TMEM106B GSDMB USP11 OR6C1 OR2A42 ACE2 TEX44
STAP1 SLCO2A1 NCAPG SLC22A13 CPB1 PALD1 NPIPB3 NPIPB4 TPO DEPTOR SPATA31D1 UTP14C DAB2 YAE1 KLRB1 CLPB FAM9B CLEC4M OR8U1 ERC2 DMXL1 SLC22A2 AP2M1 NAALADL1 OR1N2
SH3YL1 OR52R1 SERPINE3 OR52N1 CRTAM CCNDBP1 MANEA BCL2A1 GYPB PRSS51 GATA4 SLC52A1 DNAJC15 FOLR3 SOX12 SERPINA2 METAP2 CYP2C8 GPC5 CNRIP1 ZNF671 LCE3D KCNU1 NUDT19 HIGD1C
CHL1 ADGRL2 C1GALT1C1 DEFB128 GC OR8B3 FNIP2 FAM111A PSMB6 CCP110 OR12D2 CABCOCO1 HSFY2 DEFB130A DEFB130B SLC19A1 LGALS3 MAB21L3 DEK LAIR2 OR7E24 OR8I2 TPD52L1 DNTT FHIP2A
FGA GABPB1 CTAGE15 ATP7A PGK1 OR4Q3 IFIT3 KPNA2 SLC25A21 DCLK1 KLHL38 SLC4A4 TLK1 CD40LG CLIP4 VPS41 GH2 PKMYT1 RRAD VPREB1 POLR1E SLC1A3 HHIP EEF1A1 GKN1
ACMSD DLGAP3 MYMK NUTM2G TNRC6A CCNYL1B CALM1 PLEKHA5 DCLK2 DEFB136 PRDM9 NEDD9 ABCG2 REXO2 MICAL2 KRT40 NLRP6 OR51F2 ZNF333 ADGRE3 TPD52 PCNX4 CDK1 GDAP1L1 ZBTB14
POLR3E PRSS37 PLEKHO1 FXR1 NTNG2 OR10V1 GAD1 ACTR10 CYCS LIPN SMIM31 KLRC1 AP3B1 SACK1F ZNF577 TRIM31 CFHR3 ZNF664 TMEM72 SLC34A2 ZNF92 SEPSECS UBQLN3 HUWE1 IL17D
FAM240A UNC13C DCX RUNX2 STARD6 MAGEA4 DDX60L NACA2 CXCR6 OR2W3 IL13RA1 FOXN2 EPB41 AKR1A1 DPP10 CEP44 MLNR CRYBG2 CARD18 PCDHA8 RPS4X FAM167A MRPS11 MRPL46 RBPJ
SNX20 GLYAT MICU1 ARID2 SMIM30 NLRP9 RNASE11 CCL4L2 RFPL4A PRPS2 SERPINB2 LPA DTWD1 FAM227B RBMXL3 AGPS KRTAP6-1 PCDH18 AKAP7 PJA1 DDHD2 OR6Q1 EYA4 IVL GRM1
TSHZ2 OR13G1 PGBD1 SDR42E1 SEC23B OR4A15 RFTN2 ZBTB40 FER1L6 PCDHGC4 PCDH20 CTXN2 THEMIS CLDN12 SSTR1 ARMCX5-GPRASP2 ACLY ODAD4 TRIM43B BCL11B LRRC63 CYSLTR1 B3GALT2 IGFL4 MAPRE2
IFI16 OR2T10 TAFA3 OR4M1 PABPC3 XAGE1A GLCCI1 EVI2B CRNN MRPL37 NPAT HIPK1 FDCSP TMPRSS15 TFAP2B MPC1L ZNF22 OR52E2 ZNF85 HEY2 OMD OR7A5 OR7C1 ABCE1 OR14C36
ODAD2 TMEM244 SCEL BDKRB1 ATXN1L IFNA1 KIF7 LYZL4 TSPAN13 FSIP1 PCDHGA11 DCTN1 TRPA1 SLC25A26 CARMIL1 CTSG ZNF484 TNNI1 TAS2R10 RTCB CD38 MIEN1 NBPF19 MACROD2 ARHGEF9
COX7A2 AKR1C4 KDM4F SUCNR1 CEP85L EFNA1 PARP15 STIM2 KCNK18 ESD MSRB3 AGBL3 CCSER1 FSCB TMEM62 KRTAP6-2 SYNPO2 PSMB2 SPMIP6 HMGXB4 TSPAN3 OR2D3 AGTR2 TMEM17 CD300E
AMPD1 PCDHGA12 GNMT ZC2HC1B OR4C15 GTF2A2 STRA8 BCHE ARL14EPL OVCH2 TAL2 CCDC112 OR2G6 CEP83 PTPRA PSMC2 RAB39B CR2 SCYGR6 CDKAL1 OR2A25 TNN KCNJ5 KNL1 RBMXL2
TMEM45A FABP12 TSTD1 ZKSCAN2 MROH9 FAM162A OR6N2
